Organism: Mus musculus
Source: miEAA, miRPathDB GO Cellular component mature

microRNAs (3):
mmu-miR-883a-3p, mmu-miR-883b-3p, mmu-miR-1954

microRNA set: transcription elongation factor complex
